Organism: Caenorhabditis elegans
Source: WormEnrichr library GO Biological Process 2018
Set type: genes annotated to a Gene Ontology biological process

Genes (11):
- cki-1 (Cyclin-dependent kinase inhibitor 1)
- cyd-1 (G1/S-specific cyclin-D)
- apr-1 (Adenomatous polyposis coli protein;Adenomatous polyposis coli protein-related protein 1)
- pop-1 (Protein pop-1)
- him-6 (RecQ-like DNA helicase blm-1)
- frk-1 (Fer-related kinase 1)
- cdk-2 (Cyclin-dependent kinase 2;cyclin-dependent kinase)
- hmp-2 (Armadillo/beta-catenin-like repeat protein;Beta-catenin-like protein hmp-2)
- wrm-1 (Armadillo repeat-containing protein wrm-1)
- cye-1 (G1/S-specific cyclin-E)
- unc-22 (Twitchin;non-specific serine/threonine protein kinase)

Set: negative regulation of cell division (GO:0051782)
